Organism: Homo sapiens
Source: miEAA, NPInter mature

microRNAs (4):
- hsa-miR-1298-5p
- hsa-miR-135b-5p
- hsa-miR-370-3p
- hsa-miR-6893-3p

microRNA set: FTH1P5
